PMC6366065-13075 2019 1816 MOESM1 ESM.xlsx-DOD Skin Imputed Log2 Median ce-Name PIN1
Homo sapiens, Enrichr library Rummagene transcription factors

Study: PMC6366065
Set type: gene sets mined from supplementary tables of open-access papers
Resource: https://rummagene.com/

Genes (1044):
A2M, ABCA6, ABCC3, ABTB2, ACADM, ACADVL, ACAT1, ACAT2, ACO2, ACOT4, ACOX2, ACSL3, ACTR1A, ACVRL1, ADA, ADAM17, ADAM19, ADAM23, ADAMTS4, ADAMTS9, ADCY7, ADCY9, ADGRE2, ADGRE5, ADPRHL1,
ADSS1, AGPAT3, AGPS, AGR2, AIF1, AK2, AK3, AK5, ALAD, ALDH5A1, ALDH6A1, ALDH9A1, ALDOC, ALG1, ALG1L2, ALOX5, ALOX5AP, AMFR, ANGPTL1, ANK2, ANPEP, ANXA3, ANXA9, AOC3, AP1S2,
AP2B1, AP3S2, APLN, APOC1, APOD, APOL1, APOL2, AQP5, ARFGEF3, ARG2, ARHGAP22, ARHGDIB, ARHGEF10, ARHGEF15, ARL3, ARMCX6, ASB1, ASGR1, ATF4, ATF7IP2, ATG4D, ATIC, ATP10B, ATP1A2, ATP1B1,
ATP2A3, ATP6V0A4, ATP6V1B1, ATP6V1C2, AZI2, B3GNT3, B4GALT5, BAALC, BAG2, BAIAP2L1, BAK1, BASP1, BATF, BCAP29, BCL3, BCL7B, BCOR, BCR, BIK, BLOC1S2, BLVRA, BORCS7, BRI3BP, BTBD1, BTK,
C1D, C1QTNF3, C1QTNF6, C1R, C2, C3, CACNA1H, CALML4, CAMK2G, CAMK2N1, CAMKK2, CAND1, CAPG, CAPN12, CASP7, CASZ1, CAVIN3, CBR1, CBR3, CCDC6, CCL2, CCN1, CCN2, CCN4, CCN5,
CCND2, CCNE1, CCPG1, CCR1, CCR5, CCS, CCT3, CCT5, CD248, CD302, CD33, CD52, CD63, CDC42EP3, CDH11, CDK5RAP2, CDKAL1, CEACAM1, CEACAM5, CEACAM6, CEACAM7, CEMIP2, CEP72, CFH, CFLAR,
CFTR, CH25H, CHAF1A, CHAF1B, CHMP4C, CHN1, CHPT1, CHRM3, CIART, CISH, CITED4, CLCA2, CLCF1, CLDN10, CLDN23, CLDN3, CLDN7, CLEC10A, CLEC4A, CLIC4, CLIC6, CLN5, CLTA, CLYBL, COL13A1,
COL14A1, COL15A1, COL18A1, COL1A1, COL4A1, COL4A2, COL5A2, COL6A1, COL6A3, COL9A3, COLEC12, COMP, CORO2A, COTL1, COX11, COX4I1, CPNE8, CPT1A, CPVL, CPXM2, CREB3L4, CRISPLD2, CRLF1, CRTAP, CRY2,
CRYM, CRYZ, CTBP2, CTDSP1, CTHRC1, CTNNBIP1, CTSB, CTSC, CTSG, CTSH, CXADR, CXCL12, CYBB, CYBRD1, CYP1B1, CYP2E1, CYP2J2, CYP2R1, CYP3A5, CYP4X1, CYTL1, CZIB, DAB2, DCAF1, DCN,
DCPS, DCT, DDX11, DDX11L8, DDX12P, DDX17, DDX3X, DDX6, DELE1, DEPP1, DERA, DHCR7, DHFR, DHFR2, DHODH, DHRS1, DHRS4, DHRS4L1, DHRS4L2, DHRSX, DHX37, DHX57, DIO2, DLD, DLST,
DNAJB12, DNAJB5, DNAJB6, DNAJB9, DNASE1L3, DNMT3B, DPP6, DPY19L1, DPYSL3, DPYSL4, DRAP1, DTYMK, DUSP3, DUSP5, DYRK3, E2F2, E2F8, EBP, ECHDC2, ECHDC3, ECHS1, EFEMP1, EFHD2, EFNB2, EGR2,
EIF4EBP2, EIF4G3, ELAC2, ELAPOR1, ELF4, ELK3, ELOB, ELOVL5, ELP3, EMILIN2, EMX2, ENTR1, EPB41L4B, EPHX2, ETFDH, ETV1, EVL, EXOC7, EYA2, F10, FADS1, FADS2, FAM20A, FAM20C, FAM241B,
FAM3A, FANCA, FAP, FARP1, FBL, FBLN1, FBXL7, FBXO2, FDFT1, FDXR, FEZ1, FGF14, FGFR2, FHL1, FHL2, FKBP1A, FKBP1B, FKBP1C, FKBP5, FKBP7, FLCN, FLI1, FMO1, FMO5, FN3KRP,
FOLH1, FOLH1B, FOXA1, FOXQ1, FRAT2, FSTL1, FUT8, FXN, FXYD2, GAA, GADD45B, GALC, GALNT11, GALT, GBA1, GBP1, GBP2, GBP3, GCA, GCSH, GDF11, GDF15, GEM, GEMIN4, GIMAP8,
GLDC, GLDN, GLIPR1, GLUL, GMFG, GNA12, GNG11, GNL3L, GPD1L, GPR162, GPT, GPX1, GPX7, GRB10, GRB14, GREB1, GREM2, GRHL3, GRK5, GSN, GSR, GSS, GSTM1, GSTM3, GSTM4,
GSTM5, GSTT1, GSTT2, GSTT2B, GTF2IRD1, GTF3C4, GTPBP4, GULP1, H1-0, H1-2, H2AC4, H2AC8, H2BC13, H2BC5, H3C13, H3C14, H3C15, HACD1, HAL, HBS1L, HCLS1, HDAC4, HDHD2, HEBP1, HINT1,
HIPK3, HLA-DRB1, HLA-DRB3, HLA-DRB4, HLA-DRB5, HLF, HMGB3, HMGCL, HMGCS1, HMGN1, HOMER2, HOOK2, HOXC13, HPGD, HSD11B2, HSD17B6, HSPA12A, HSPD1, IDS, IFI27, IFI27L1, IFI27L2, IFI35, IFI44L, IFIT2,
IFITM1, IFITM2, IFITM3, IFT38, IGFBP2, IGFBP5, IGFBP6, IGFBP7, IL10RA, IL15, IL15RA, IL16, IL27RA, IL3RA, IL4R, IRAG2, ITCH, ITGAM, ITGB1, ITGB1BP1, ITGB2, JAK3, JAML, JCAD, JCHAIN,
KCNK5, KCNMB1, KCNN4, KCNS3, KCTD9, KDELR2, KIF20A, KIF4A, KIF4B, KIT, KLF9, KLHL18, KLHL21, KLHL23, KLHL6, KMT5B, KPNA2, KRT15, KRTAP1-1, KRTAP1-3, KRTAP1-4, KRTAP1-5, KRTAP5-10, KRTAP5-2, KRTAP5-4,
KRTAP5-7, KRTAP5-8, LAMA5, LAMB1, LAPTM5, LAT2, LDHD, LEPR, LGALS2, LGALS8, LGALS9, LGALS9B, LGALS9C, LHFPL2, LHX6, LILRA1, LILRA2, LILRA3, LILRA4, LILRA6, LILRB1, LILRB2, LILRB5, LIPA, LMCD1,
LMNB2, LOXL1, LOXL2, LPXN, LRP11, LRPAP1, LRRC14, LRRC15, LRRC20, LRRC25, LRRC32, LRRFIP1, LSS, LUM, LY6K, LY86, LY96, LYNX1, LYNX1-SLURP2, LYZ, LZTS1, MAB21L2, MAF, MAFB, MAN1A2,
MAN1C1, MAOA, MAOB, MAP4K4, MARCO, MASP2, MAT1A, MATN4, MB, MBD1, MBNL2, MDGA1, ME1, MED19, METRN, METTL1, METTL27, MFAP5, MFN1, MFNG, MICA, MICAL2, MICB, MLANA, MMAB,
MMP11, MMP19, MMP7, MMRN2, MNDA, MOCOS, MON1B, MORF4L1, MOXD1, MPPE1, MR1, MRPL10, MRPL19, MRPL39, MRPL43, MRPL45, MRPL48, MRPL52, MRPS30, MS4A4A, MS4A4E, MS4A6A, MS4A6E, MSH3, MTA3,
MTHFD1L, MTRF1L, MTRR, MUC20, MVK, MVP, MYOC, MYOM2, NAGS, NAP1L5, NAPG, NCALD, NCBP2, NCBP2L, NCF2, NCLN, NDFIP1, NDRG4, NDUFB5, NDUFS1, NDUFS5, NEDD4, NEDD4L, NEK3, NEXN,
NFE2, NFE2L3, NHERF2, NID2, NIPSNAP3A, NIPSNAP3B, NME7, NMT1, NNMT, NOX4, NPC2, NPEPL1, NR1D1, NR1D2, NR2C1, NRAS, NRBP2, NRP1, NUAK1, NUCLEOLIN, NUDT2, NUP50, NUP62, NUP88, NXT1,
OAS3, OCA2, ODC1, ODF2, OIP5, OLFML1, OPLAH, OPTN, P3H2, P4HA2, PAFAH1B1, PAFAH1B3, PAG1, PAK2, PAM, PAOX, PAPLN, PAPSS2, PARP1, PARP3, PARVA, PAX8, PCCA, PCF11, PCGF5,
PCOLCE2, PCYOX1, PDCD4, PDE1A, PDE4DIP, PDGFRB, PDHA1, PDPN, PEMT, PER3, PEX14, PEX6, PFDN1, PFKFB2, PFKFB3, PFKM, PFKP, PGM2L1, PGPEP1, PHF19, PHLDB3, PIAS3, PIGC, PIGH, PIGK,
PIMREG, PITRM1, PKNOX1, PLA2G12A, PLA2G4C, PLA2G4D, PLAU, PLCXD1, PLD1, PLK3, PLN, PLP1, PLS3, PMP22, PMPCB, PNMA1, POF1B, POLA2, POLD2, POLE4, POLK, POLL, POLR2J, POLR2J2, POLR2J3,
POLR3D, POLR3GL, POM121, POM121B, POM121C, PPAN, PPAN-P2RY11, PPARA, PPARGC1A, PPAT, PPCDC, PPIC, PPIL3, PPP1R3C, PPP2R2B, PRB1, PRB2, PRB3, PRB4, PRCP, PRH1, PRH2, PRKAG1, PROCR, PRRG2,
PRRX2, PRSS23, PRSS36, PSG1, PSG3, PSG4, PSG6, PSG7, PSG8, PSG9, PSMB1, PSMD5, PSMF1, PSPH, PTDSS2, PTGIS, PTGR3, PTPN4, PTX3, PXDN, PYHIN1, QPCT, QPRT, RAB23, RAB31,
RAB32, RAB36, RAB3IP, RAB4A, RABEP1, RAD23B, RAD51, RAP1B, RAP1BL, RARA, RARRES1, RASSF2, RASSF4, RBBP6, RBM12, RCL1, RDH11, RECK, RECQL, RELB, RGL1, RGS10, RGS16, RHOH, RIC8B,
RIGI, RIT1, RMC1, RNASEL, RNF141, ROPN1, ROPN1B, ROR2, RPA1, RPL15, RPL27A, RPLP2, RPP25, RPS17, RPS18, RPUSD2, RSU1, RUNX3, S100B, SACS, SAE1, SAMD10, SAMM50, SCARA3, SCGB2A1,
SCGB2A2, SCGB3A1, SCN4B, SCUBE2, SCYL2, SEC24D, SECTM1, SELPLG, SEMA3F, SEMA6A, SERF1A, SERF1B, SERF2, SERHL, SERHL2, SERPINB1, SERPINB8, SERPINE2, SF3B5, SFRP4, SFXN1, SGCA, SGCD, SH2D4A, SH3BGR,
SH3RF2, SH3YL1, SHLD2, SIGLEC6, SIL1, SIN3B, SLC12A2, SLC12A7, SLC14A1, SLC15A3, SLC16A11, SLC16A3, SLC1A7, SLC20A1, SLC24A3, SLC25A24, SLC25A5, SLC27A2, SLC27A5, SLC31A2, SLC35B4, SLC37A2, SLC39A14, SLC6A14, SLC7A5,
SLC7A7, SLC9A9, SLCO2B1, SLPI, SMAD1, SMAP1, SMARCA4, SMARCC2, SMARCE1, SMN1, SMN2, SMOX, SMYD4, SNAP29, SNX14, SNX16, SNX7, SOAT1, SOCS2, SOSTDC1, SOX8, SP110, SPARC, SPDEF, SPN,
SPOCK2, SPON2, SPRY1, SPRY2, SPSB2, SRA1, SRCAP, SRPX, SRR, SRRM2, SSH2, SSR1, STARD8, STAT6, STC2, STEAP1, STEAP1B, STK39, STX7, SULF1, SULF2, SUSD1, SV2B, SYMPK, SYNJ2,
SYNPO2, SYT11, TAF6, TAFA5, TANK, TBC1D13, TBCE, TBP, TBX18, TCEA3, TCEAL1, TCF3, TCF7, TCFL5, TCOF1, TDP1, TDRKH, TF, TFCP2, TFPI, TFPI2, TFRC, TG, TGFBI, TGOLN2,
THAP12, THBS1, THBS2, THOC3, THY1, TIGAR, TIMM50, TIMP1, TIMP2, TIMP4, TM7SF3, TM9SF4, TMC4, TMCC3, TMEM18, TMEM25, TMEM38A, TMEM39B, TMEM44, TMEM45B, TMEM50A, TMEM51, TMEM59, TMLHE, TMPRSS2,
TNC, TNFAIP1, TNFRSF12A, TNFRSF1A, TNFRSF21, TNNI2, TNNT2, TOLLIP, TOM1L1, TP53I11, TPBG, TPD52L1, TPM1, TPM2, TPM4, TPST1, TRAF3, TRAPPC3, TRAPPC4, TRIB3, TRIM11, TRIM2, TRIM35, TRIM62, TRIM63,
TRIM8, TRNT1, TRPV2, TSPAN1, TSPAN14, TSPAN15, TSPAN5, TSPAN8, TTC12, TTC19, TTC23, TTYH1, TUSC3, TWIST2, TWSG1, TXNDC9, TXNIP, TYR, U2AF1L4, UBE2L6, UBE3A, UCK2, UHMK1, UNC93A, UQCRC1,
UQCRC2, UROS, USP18, USP30, USP33, USP36, USP41P, USP6NL, VAMP3, VAPB, VCAM1, VCP, VDAC2, VEGFC, VHL, VIT, VPS13C, VTCN1, WARS2, WDFY4, WDR4, WDR54, WDR6, WFDC1, WFDC3,
WFIKKN1, XBP1, XYLT2, ZBTB35, ZDHHC11, ZDHHC11B, ZDHHC20, ZDHHC4, ZFYVE26, ZGPAT, ZMPSTE24, ZNF446, ZNF469, ZNF557, ZNF558, ZNF880, ZP3, ZSCAN2, ZZEF1
